# Hypermanganesemia

Organism: Homo sapiens
Source: Human Phenotype Ontology gene annotations

The concentration of manganese cation in the blood circulation is above the upper limit of normal.

Genes with this phenotype in their diseases (2):
- SLC39A14 (solute carrier family 39 member 14): Dystonia-parkinsonism-hypermanganesemia syndrome (ORPHA:521406, frequent); hypermanganesemia with dystonia 2 (OMIM:617013, 3/10)
- SLC30A10 (solute carrier family 30 member 10): cirrhosis - dystonia - polycythemia - hypermanganesemia syndrome (OMIM:613280, 15/15)

Identifier: HP:0032097
Synonyms: Elevated manganese cation concentration; Elevated manganese cation level; Elevated manganese cation level in blood; Increased blood manganese concentration; Increased manganese cation concentration; Increased manganese cation level
Parent terms: is a Abnormal circulating manganese concentration
